Gene set: GOCC_ELG1_RFC_LIKE_COMPLEX
Species: Homo sapiens
Database: MSigDB 2026.2.Hs, GO cellular component
Description: Elg1 RFC-like complex
Exact source: GO:0031391

Members (6):
ATAD5, RFC5, RFC3, RFC2, RFC1, RFC4
